microRNA set: Highly expressed in Cardiomyocyte derived
Species: Homo sapiens
Database: miEAA, Cellular miRNAome Highly expressed mature

microRNAs (13):
hsa-miR-182-5p, hsa-miR-10a-5p, hsa-miR-21-5p, hsa-miR-26a-5p, hsa-miR-22-3p, hsa-miR-27a-3p, hsa-miR-143-3p, hsa-miR-92a-3p, hsa-miR-10b-5p, hsa-miR-191-5p, hsa-miR-181a-5p, hsa-miR-148a-3p, hsa-miR-30d-5p
